Gene set: 19962670-TableS2
Species: Homo sapiens
Database: Harmonizome dataset GeneSigDB Published Gene Signatures
Study: PMID:19962670
Link: http://genesigdb.org/genesigdb/signaturedetail.jsp?signatureId=19962670-TableS2
Set type: PubMedID
Association: gene-PubMedID associations by PubMedID of publication reporting gene signature
Measurement: association by data aggregation

Genes (138):
A2ML1, ACKR4, ACLY, ADAM12, ADGRL4, ADH1B, ANGPT2, ANGPTL2, ATE1, B4GALT4, BACH1, BACH2, BHLHE22, CA4, CAMP, CDK1, CEP170P1, CLDN18, CLDN8, COL23A1, CRYM, CT47A2, CTBS, CYP1A1, DGKE,
DIO2, DLC1, DSC2, ENPEP, ENPP1, ENPP4, ENSA, FAM161A, FGB, FGF18, FGFR1OP2, FGFR2, FIBIN, FKBP7, FLRT3, GCLM, GGTA1P, GJC1, GLI3, GLYATL2, GNB5, GNG12, GOLT1B, GPR22, GREM1,
GRM6, GUCY1A1, HACD2, HMGA2, HSD11B2, HSD17B6, IL1R2, ISM1, ITSN1, JAM2, KCNG1, KIAA1755, KIAA1958, KLB, KLHDC3, KRTAP4-1, LAYN, LLGL1, LMAN1, MAP1B, MED21, MEGF10, MFAP5, MMP12, MMP13,
MOB1A, MSX2, MYO1B, NAP1L4, NASP, NEDD9, NFYA, NKIRAS2, NREP, NSD2, NSMCE4A, NTAN1, OLFML2B, PDE7B, PHYHIPL, PI15, PIAS3, PIGR, PKIA, PLXDC1, PPFIBP1, PPIC, PRICKLE1, PTPRD, RBM22,
RECQL, REEP2, RELL2, RORA, SARDH, SEC63, SFTA2, SFTPD, SHOX2, SIM2, SLC25A17, SLC8A1, STC2, STX8, SV2C, SYTL2, TFCP2L1, TMEM132B, TMEM258, TNFAIP6, TNFRSF13C, TOP3A, TPTE, TRA2B, TRIM10,
TSSK1B, TTYH3, TWIST1, TWIST2, UBE2QL1, VASH2, VPS25, WDR11, WDR17, ZNF114, ZNF248, ZNF451, ZNF469
